NTRK3 (Homo sapiens): relations recorded in curated interaction databases

NTRK3 interacts with AAAS (IntAct/BioGRID) [PMID 35384245]; ABI1 (IntAct/BioGRID) [PMID 35384245]; ABLIM1 (IntAct/BioGRID) [PMID 35384245]; ABTB1 (IntAct/BioGRID) [PMID 35384245]; ACAD10 (IntAct/BioGRID) [PMID 28514442, 33961781]; ACAD9 (BioGRID) [PMID 33961781]; ACBD3 (IntAct/BioGRID) [PMID 35384245]; ACOT2 (IntAct/BioGRID) [PMID 35384245]; ACSL3 (IntAct/BioGRID) [PMID 35384245]; ACSL4 (IntAct/BioGRID) [PMID 35384245]; ADAM10 (IntAct/BioGRID) [PMID 35384245]; ADAMTS1 (IntAct/BioGRID) [PMID 35384245]; AFG3L2 (IntAct/BioGRID) [PMID 35384245]; AGFG1 (IntAct/BioGRID) [PMID 35384245]; AHCYL1 (IntAct/BioGRID) [PMID 35384245]; AHCYL2 (IntAct/BioGRID) [PMID 35384245]; ALDH3A2 (IntAct/BioGRID) [PMID 35384245]; ALG1 (IntAct/BioGRID) [PMID 35384245]; ANK3 (IntAct/BioGRID) [PMID 35384245]; ANKRD13C (IntAct/BioGRID) [PMID 35384245]; APP (BioGRID) [PMID 21832049]; APPL1 (IntAct/BioGRID) [PMID 35384245]; ARCN1 (IntAct/BioGRID) [PMID 35384245]; ARF4 (IntAct/BioGRID) [PMID 35384245]; ARFGAP2 (IntAct/BioGRID) [PMID 35384245].
NTRK3 interacts with ARFGAP3 (IntAct/BioGRID) [PMID 35384245]; ARHGAP1 (IntAct/BioGRID) [PMID 35384245]; ARHGAP32 (IntAct/BioGRID) [PMID 35384245]; ARHGEF10 (IntAct/BioGRID) [PMID 35384245]; ARL1 (IntAct/BioGRID) [PMID 35384245]; ASNS (IntAct/BioGRID) [PMID 35384245]; ATP1B3 (IntAct/BioGRID) [PMID 35384245]; ATP2A2 (IntAct/BioGRID) [PMID 35384245]; ATP7B (IntAct/BioGRID) [PMID 28514442]; BAG6 (IntAct/BioGRID) [PMID 32707033]; BAIAP2 (IntAct/BioGRID) [PMID 35384245]; BAIAP2L1 (IntAct/BioGRID) [PMID 35384245]; BANF1 (IntAct/BioGRID) [PMID 35384245]; BEX3 (HPRD) [PMID 10764727]; BSG (IntAct/BioGRID) [PMID 35384245]; C1GALT1 (IntAct/BioGRID) [PMID 28514442]; C1orf226 (IntAct/BioGRID) [PMID 35384245]; C6orf120 (IntAct/BioGRID) [PMID 28514442, 33961781]; CALM1 (BioGRID) [PMID 35384245]; CALM2 (IntAct/BioGRID) [PMID 35384245]; CALM3 (BioGRID) [PMID 35384245]; CANX (IntAct/BioGRID) [PMID 32707033, 35384245]; CCDC115 (IntAct/BioGRID) [PMID 35384245]; CCDC47 (IntAct/BioGRID) [PMID 35384245]; CCPG1 (IntAct/BioGRID) [PMID 35384245].
NTRK3 interacts with CDC37 (IntAct/BioGRID) [PMID 35384245]; CDCA3 (IntAct/BioGRID) [PMID 35384245]; CDH2 (IntAct/BioGRID) [PMID 35384245]; CDIPT (IntAct/BioGRID) [PMID 35384245]; CDK1 (IntAct/BioGRID) [PMID 35384245]; CDK5RAP3 (IntAct/BioGRID) [PMID 35384245]; CDKAL1 (IntAct/BioGRID) [PMID 35384245]; CLCC1 (IntAct/BioGRID) [PMID 35384245]; CLGN (IntAct/BioGRID) [PMID 35384245]; CLINT1 (IntAct/BioGRID) [PMID 35384245]; CLN6 (IntAct/BioGRID) [PMID 35384245]; CLU (IntAct/BioGRID) [PMID 35384245]; CNNM3 (IntAct/BioGRID) [PMID 35384245]; CNPY3 (IntAct/BioGRID) [PMID 35384245]; COCH (IntAct/BioGRID) [PMID 35384245]; COPA (IntAct/BioGRID) [PMID 35384245]; COPB1 (IntAct/BioGRID) [PMID 35384245]; COPB2 (IntAct/BioGRID) [PMID 35384245]; COPE (IntAct/BioGRID) [PMID 35384245]; CPD (IntAct/BioGRID) [PMID 35384245]; CTNNA1 (IntAct/BioGRID) [PMID 35384245]; CTNNB1 (IntAct/BioGRID) [PMID 35384245]; CTNND1 (IntAct/BioGRID) [PMID 35384245]; CXCR4 (IntAct/BioGRID) [PMID 28514442, 33961781]; CYFIP2 (IntAct/BioGRID) [PMID 35384245].
NTRK3 interacts with DDOST (IntAct/BioGRID) [PMID 35384245]; DDR2 (IntAct/BioGRID) [PMID 35384245]; DDRGK1 (IntAct/BioGRID) [PMID 35384245]; DENND4A (IntAct/BioGRID) [PMID 28514442]; DENND4C (IntAct/BioGRID) [PMID 35384245]; DGKE (IntAct/BioGRID) [PMID 35384245]; DIP2A (IntAct/BioGRID) [PMID 35384245]; DIP2B (IntAct/BioGRID) [PMID 35384245]; DLG1 (IntAct/BioGRID) [PMID 35384245]; DNAJA1 (IntAct/BioGRID) [PMID 35384245]; DNAJA2 (IntAct/BioGRID) [PMID 35384245]; DNAJA3 (IntAct/BioGRID) [PMID 35384245]; DNAJB11 (IntAct/BioGRID) [PMID 35384245]; DNAJB12 (IntAct/BioGRID) [PMID 35384245]; DNAJC10 (IntAct/BioGRID) [PMID 35384245]; DNAJC16 (IntAct/BioGRID) [PMID 35384245]; DNAJC3 (IntAct/BioGRID) [PMID 35384245]; DOK5 (HPRD) [PMID 16647839]; DOK6 (IntAct/BioGRID) [PMID 20565848]; DPM1 (IntAct/BioGRID) [PMID 35384245]; DSC3 (IntAct/BioGRID) [PMID 35384245]; DSG2 (IntAct/BioGRID) [PMID 35384245]; DYNLL1 (HPRD) [PMID 11157096]; EFR3A (IntAct/BioGRID) [PMID 28514442]; EGLN1 (IntAct/BioGRID) [PMID 35384245].
NTRK3 interacts with EHBP1 (IntAct/BioGRID) [PMID 35384245]; EHD4 (IntAct/BioGRID) [PMID 28514442]; EMD (IntAct/BioGRID) [PMID 35384245]; ENO2 (IntAct/BioGRID) [PMID 32707033]; EPCAM (IntAct/BioGRID) [PMID 35384245]; EPHA2 (IntAct/BioGRID) [PMID 28514442, 35384245]; EPHA7 (IntAct/BioGRID) [PMID 35384245]; EPS8 (IntAct/BioGRID) [PMID 35384245]; ERBB2 (BioGRID) [PMID 30898150]; ERBIN (IntAct/BioGRID) [PMID 35384245]; ERLIN1 (IntAct/BioGRID) [PMID 32707033]; ERP44 (IntAct/BioGRID) [PMID 32707033]; ESYT1 (IntAct/BioGRID) [PMID 35384245]; ETF1 (IntAct/BioGRID) [PMID 35384245]; FAM131B (BioGRID) [PMID 35384245]; FAM135A (IntAct/BioGRID) [PMID 35384245]; FAM171A1 (IntAct/BioGRID) [PMID 35384245]; FAM171A2 (IntAct/BioGRID) [PMID 28514442, 33961781, 35384245]; FANCI (IntAct/BioGRID) [PMID 35384245]; FAR1 (IntAct/BioGRID) [PMID 35384245]; FBXO6 (IntAct/BioGRID) [PMID 35384245]; FCHO2 (IntAct/BioGRID) [PMID 35384245]; FERMT2 (IntAct/BioGRID) [PMID 35384245]; FNBP1 (IntAct/BioGRID) [PMID 35384245]; FRS2 (IntAct/BioGRID) [PMID 10092678, 35384245].
NTRK3 interacts with GAB1 (IntAct/BioGRID) [PMID 35384245]; GDF15 (IntAct/BioGRID) [PMID 35384245]; GGA3 (IntAct/BioGRID) [PMID 35384245]; GGH (IntAct/BioGRID) [PMID 35384245]; GLA (IntAct/BioGRID) [PMID 35384245]; GLUD1 (IntAct/BioGRID) [PMID 35384245]; GNB2 (IntAct/BioGRID) [PMID 28514442]; GNB4 (IntAct/BioGRID) [PMID 28514442]; GOPC (IntAct/BioGRID) [PMID 35384245]; GORASP2 (IntAct/BioGRID) [PMID 35384245]; GRB2 (IntAct/BioGRID) [PMID 35384245]; HACD3 (IntAct/BioGRID) [PMID 35384245]; HADHA (IntAct/BioGRID) [PMID 32707033, 35384245]; HADHB (IntAct/BioGRID) [PMID 32707033]; HAX1 (IntAct/BioGRID) [PMID 35384245]; HEATR6 (IntAct/BioGRID) [PMID 28514442]; HEY1 (BioGRID) [PMID 24034695]; HGS (IntAct/BioGRID) [PMID 35384245]; HIGD1A (IntAct/BioGRID) [PMID 35384245]; HLA-A (IntAct/BioGRID) [PMID 32707033, 35384245]; HLA-C (IntAct/BioGRID) [PMID 32707033]; HLA-F (IntAct/BioGRID) [PMID 35384245]; HM13 (IntAct/BioGRID) [PMID 32707033]; HRAS (IntAct/BioGRID) [PMID 28514442]; HSD17B12 (IntAct/BioGRID) [PMID 35384245].
NTRK3 interacts with HSP90AA1 (BioGRID) [PMID 22939624]; HSP90AA5P (IntAct/BioGRID) [PMID 32707033]; HSP90AB1 (IntAct) [PMID 22939624]; HSP90B1 (IntAct/BioGRID) [PMID 35384245]; HSPA1A (BioGRID) [PMID 35384245]; HSPA1B (BioGRID) [PMID 35384245]; HSPA4L (IntAct/BioGRID) [PMID 35384245]; HSPA5 (IntAct/BioGRID) [PMID 35384245]; HSPA7 (BioGRID) [PMID 35384245]; HSPH1 (IntAct/BioGRID) [PMID 35384245]; HTR2A (IntAct/DIP/HPRD) [PMID 16537434]; HYOU1 (IntAct/BioGRID) [PMID 35384245]; IGF2R (IntAct/BioGRID) [PMID 35384245]; ILVBL (IntAct/BioGRID) [PMID 35384245]; INPP5D (IntAct/BioGRID) [PMID 35384245]; INTS7 (IntAct/BioGRID) [PMID 28514442, 33961781]; IRAK1 (HPRD) [PMID 12034707]; IRAK3 (BioGRID) [PMID 21988832]; ITM2B (IntAct/BioGRID) [PMID 35384245]; JPH1 (IntAct/BioGRID) [PMID 35384245]; JUN (HPRD) [PMID 9973222]; JUP (IntAct/BioGRID) [PMID 35384245]; KIDINS220 (IntAct/BioGRID/HPRD) [PMID 15167895, 35384245]; KPNA4 (BioGRID) [PMID 24034695]; LAMP1 (IntAct/BioGRID) [PMID 35384245].
NTRK3 interacts with LGALS1 (IntAct/BioGRID) [PMID 28514442, 33961781]; LGALS3BP (IntAct/BioGRID) [PMID 35384245]; LIMD1 (IntAct/BioGRID) [PMID 35384245]; LIN7C (IntAct/BioGRID) [PMID 35384245]; LINGO1 (BioGRID) [PMID 33961781]; LLGL1 (IntAct/BioGRID) [PMID 35384245]; LRBA (IntAct/BioGRID) [PMID 35384245]; LSG1 (IntAct/BioGRID) [PMID 35384245]; LSR (IntAct/BioGRID) [PMID 35384245]; LTN1 (IntAct/BioGRID) [PMID 35384245]; M6PR (IntAct/BioGRID) [PMID 35384245]; MAD2L1 (IntAct/BioGRID) [PMID 35384245]; MAGT1 (IntAct/BioGRID) [PMID 35384245]; MAIP1 (IntAct/BioGRID) [PMID 35384245]; MAP4K4 (IntAct/BioGRID) [PMID 35384245]; MAP4K5 (IntAct/BioGRID) [PMID 35384245]; MAPK1 (HPRD) [PMID 11205744]; MAPK14 (HPRD) [PMID 9973222]; MAPK3 (HPRD) [PMID 11205744]; MB21D2 (IntAct/BioGRID) [PMID 35384245]; MET (IntAct/BioGRID) [PMID 35384245]; MINK1 (IntAct/BioGRID) [PMID 35384245]; MOGS (IntAct/BioGRID) [PMID 35384245]; MON2 (IntAct/BioGRID) [PMID 35384245]; MPP7 (IntAct/BioGRID) [PMID 35384245].
NTRK3 interacts with MTOR (IntAct/BioGRID) [PMID 28514442, 33961781]; MYADM (IntAct/BioGRID) [PMID 28514442, 33961781]; MYO1B (IntAct/BioGRID) [PMID 35384245]; MYO6 (IntAct/BioGRID) [PMID 35384245]; NBEA (IntAct/BioGRID) [PMID 35384245]; NCK1 (IntAct/BioGRID) [PMID 35384245]; NCK2 (IntAct/BioGRID) [PMID 35384245]; NDC1 (IntAct/BioGRID) [PMID 35384245]; NDFIP1 (BioGRID) [PMID 29911254]; NDUFA4 (IntAct/BioGRID) [PMID 35384245]; NELFB (BioGRID) [PMID 24034695]; NEU1 (IntAct/BioGRID) [PMID 35384245]; NEU3 (BioGRID) [PMID 33961781]; NF2 (IntAct/BioGRID) [PMID 35384245]; NFKB1 (IntAct/BioGRID) [PMID 35384245]; NFXL1 (IntAct/BioGRID) [PMID 35384245]; NGFR (HPRD) [PMID 9927421]; NIBAN2 (IntAct/BioGRID) [PMID 35384245]; NISCH (IntAct/BioGRID) [PMID 35384245]; NOS1AP (IntAct/BioGRID) [PMID 35384245]; NOTCH2 (IntAct/BioGRID) [PMID 35384245]; NSD1 (BioGRID) [PMID 24034695]; NSF (IntAct/BioGRID) [PMID 35384245]; NTF3 (IntAct/DIP/BioGRID/HPRD) [PMID 8621424, 9488719, 9973222, 10713102, 20565848]; NTPCR (IntAct/BioGRID) [PMID 35384245].
NTRK3 interacts with NTRK1 (IntAct/BioGRID) [PMID 25921289, 35384245]; NTRK2 (IntAct/BioGRID) [PMID 35384245]; NUDT19 (IntAct/BioGRID) [PMID 35384245]; NUMB (IntAct/BioGRID) [PMID 35384245]; NUP155 (IntAct/BioGRID) [PMID 35384245]; NUP210 (IntAct/BioGRID) [PMID 35384245]; OCRL (IntAct/BioGRID) [PMID 35384245]; OSBP (IntAct/BioGRID) [PMID 35384245]; OSBPL8 (IntAct/BioGRID) [PMID 35384245]; PACSIN2 (IntAct/BioGRID) [PMID 35384245]; PAG1 (IntAct/BioGRID) [PMID 28514442]; PARD3 (IntAct/BioGRID) [PMID 35384245]; PDIA4 (IntAct/BioGRID) [PMID 35384245]; PDIA6 (IntAct/BioGRID) [PMID 32707033]; PDXDC1 (IntAct/BioGRID) [PMID 35384245]; PDZD11 (IntAct/BioGRID) [PMID 35384245]; PFKM (IntAct/BioGRID) [PMID 35384245]; PFKP (IntAct/BioGRID) [PMID 35384245]; PGRMC2 (IntAct/BioGRID) [PMID 35384245]; PICALM (IntAct/BioGRID) [PMID 35384245]; PIK3R1 (IntAct/BioGRID) [PMID 35384245]; PIK3R2 (IntAct/BioGRID) [PMID 35384245]; PKHD1 (BioGRID) [PMID 35384245]; PKM (IntAct) [PMID 24606918]; PKP2 (IntAct/BioGRID) [PMID 35384245].
NTRK3 interacts with PKP4 (IntAct/BioGRID) [PMID 35384245]; PLAGL2 (IntAct/BioGRID) [PMID 35384245]; PLCG1 (IntAct/BioGRID/HPRD) [PMID 7657612, 10092678, 35384245]; PLCG2 (IntAct/BioGRID) [PMID 35384245]; PLEKHA1 (IntAct/BioGRID) [PMID 35384245]; PLEKHA5 (IntAct/BioGRID) [PMID 35384245]; PLXNB2 (IntAct/BioGRID) [PMID 35384245]; PRKAA1 (IntAct/BioGRID) [PMID 35384245]; PRKAG1 (IntAct/BioGRID) [PMID 35384245]; PRKCI (IntAct/BioGRID) [PMID 35384245]; PRKDC (IntAct/BioGRID) [PMID 35384245]; PRORP (IntAct/BioGRID) [PMID 28514442, 33961781]; PTCD2 (IntAct/BioGRID) [PMID 28514442, 33961781]; PTK7 (IntAct/BioGRID) [PMID 35384245]; PTPN1 (IntAct/BioGRID/HPRD) [PMID 12237455, 35384245]; PTPN11 (IntAct/BioGRID) [PMID 35384245]; PTPN13 (IntAct/BioGRID) [PMID 35384245]; PTPRS (IntAct/BioGRID) [PMID 25624497, 28514442, 33961781, 35384245]; PVR (IntAct/BioGRID) [PMID 35384245]; QPCTL (IntAct/BioGRID) [PMID 35384245]; QSOX2 (IntAct/BioGRID) [PMID 35384245]; RAB11FIP1 (IntAct/BioGRID) [PMID 35384245]; RAB11FIP5 (IntAct/BioGRID) [PMID 35384245]; RAB39A (IntAct/BioGRID) [PMID 35384245]; RABL6 (IntAct/BioGRID) [PMID 35384245].
NTRK3 interacts with RAPGEF6 (IntAct/BioGRID) [PMID 35384245]; RASGRF1 (HPRD) [PMID 15513915]; RDX (IntAct/BioGRID) [PMID 35384245]; RHOT2 (IntAct/BioGRID) [PMID 35384245]; RICTOR (IntAct/BioGRID) [PMID 35384245]; RIGI (BioGRID) [PMID 32513696]; RPL23 (IntAct/BioGRID) [PMID 35384245]; RPN1 (IntAct/BioGRID) [PMID 35384245]; RPN2 (IntAct/BioGRID) [PMID 35384245]; RPS27L (BioGRID) [PMID 35384245]; RPS29 (IntAct/BioGRID) [PMID 35384245]; RPTOR (IntAct/BioGRID) [PMID 28514442]; SCAMP1 (IntAct/BioGRID) [PMID 35384245]; SCFD1 (IntAct/BioGRID) [PMID 35384245]; SCO1 (IntAct/BioGRID) [PMID 35384245]; SCO2 (IntAct/BioGRID) [PMID 35384245]; SCRIB (IntAct/BioGRID) [PMID 35384245]; SDF2 (IntAct/BioGRID) [PMID 35384245]; SDF2L1 (IntAct/BioGRID) [PMID 35384245]; SDF4 (IntAct/BioGRID) [PMID 35384245]; SEC23A (IntAct/BioGRID) [PMID 35384245]; SEC23B (IntAct/BioGRID) [PMID 35384245]; SEC23IP (IntAct/BioGRID) [PMID 35384245]; SEC24A (IntAct/BioGRID) [PMID 35384245]; SEC24B (IntAct/BioGRID) [PMID 35384245].
NTRK3 interacts with SEC31A (IntAct/BioGRID) [PMID 35384245]; SEC61A1 (IntAct/BioGRID) [PMID 35384245]; SEL1L (IntAct/BioGRID) [PMID 35384245]; SERPINH1 (IntAct/BioGRID) [PMID 35384245]; SFN (IntAct/BioGRID) [PMID 32707033, 36931259]; SH3BP4 (IntAct/BioGRID) [PMID 28514442, 33961781]; SH3GL1 (IntAct/BioGRID) [PMID 35384245]; SHC1 (IntAct/BioGRID/HPRD) [PMID 7657612, 10092678, 35384245]; SHC2 (HPRD) [PMID 12006576]; SLC1A5 (IntAct/BioGRID) [PMID 35384245]; SLC25A22 (IntAct/BioGRID) [PMID 35384245]; SLC25A3 (IntAct/BioGRID) [PMID 35384245]; SLC25A5 (IntAct/BioGRID) [PMID 35384245]; SLC29A2 (BioGRID) [PMID 19953569]; SLC39A11 (IntAct/BioGRID) [PMID 28514442, 33961781]; SLC39A7 (IntAct/BioGRID) [PMID 35384245]; SLC3A2 (IntAct/BioGRID) [PMID 35384245]; SLC4A7 (IntAct/BioGRID) [PMID 35384245]; SLC6A15 (IntAct/BioGRID) [PMID 35384245]; SNAP29 (IntAct/BioGRID) [PMID 35384245]; SNX6 (IntAct/BioGRID) [PMID 35384245]; SNX7 (IntAct/BioGRID) [PMID 35384245]; SORT1 (IntAct/BioGRID) [PMID 21102451]; SPNS1 (IntAct/BioGRID) [PMID 35384245]; SQSTM1 (BioGRID/HPRD) [PMID 12471037].
NTRK3 interacts with SRPRA (IntAct/BioGRID) [PMID 35384245]; SRPRB (IntAct/BioGRID) [PMID 35384245]; STAM (IntAct/BioGRID) [PMID 35384245]; STAM2 (IntAct/BioGRID) [PMID 35384245]; STIM1 (IntAct/BioGRID) [PMID 35384245]; STIM2 (IntAct/BioGRID) [PMID 35384245]; STT3A (IntAct/BioGRID) [PMID 35384245]; STT3B (IntAct/BioGRID) [PMID 35384245]; STX5 (IntAct/BioGRID) [PMID 35384245]; SYAP1 (IntAct/BioGRID) [PMID 35384245]; TACC1 (IntAct/BioGRID) [PMID 35384245]; TBC1D10B (IntAct/BioGRID) [PMID 35384245]; TBC1D24 (IntAct/BioGRID) [PMID 28514442, 33961781]; TECR (IntAct/BioGRID) [PMID 35384245]; TEX264 (IntAct/BioGRID) [PMID 35384245]; TFG (IntAct/BioGRID) [PMID 35384245]; TFRC (IntAct/BioGRID) [PMID 35384245]; THEM6 (IntAct/BioGRID) [PMID 35384245]; TIMP1 (IntAct/BioGRID) [PMID 35384245]; TIMP3 (IntAct/BioGRID) [PMID 35384245]; TMED9 (IntAct/BioGRID) [PMID 35384245]; TMEM106B (IntAct/BioGRID) [PMID 35384245]; TMEM11 (IntAct/BioGRID) [PMID 28514442]; TMEM192 (IntAct/BioGRID) [PMID 28514442, 33961781]; TNIK (IntAct/BioGRID) [PMID 35384245].
NTRK3 interacts with TNK2 (BioGRID) [PMID 23598414]; TOR1AIP1 (IntAct/BioGRID) [PMID 35384245]; TPP2 (IntAct/BioGRID) [PMID 32707033]; TRIO (IntAct/BioGRID) [PMID 35384245]; TRIP6 (IntAct/BioGRID) [PMID 35384245]; TUBB6 (IntAct/BioGRID) [PMID 35384245]; UBE2N (IntAct/BioGRID) [PMID 35384245]; UBE3C (BioGRID) [PMID 33961781]; UGGT1 (IntAct/BioGRID) [PMID 35384245]; UNC5B (IntAct/BioGRID) [PMID 35384245]; USO1 (IntAct/BioGRID) [PMID 35384245]; USP6NL (IntAct/BioGRID) [PMID 35384245]; VANGL1 (IntAct/BioGRID) [PMID 35384245]; VAPA (IntAct/BioGRID) [PMID 35384245]; VAPB (IntAct/BioGRID) [PMID 35384245]; VEZT (IntAct/BioGRID) [PMID 35384245]; VRK2 (IntAct/BioGRID) [PMID 35384245]; WASF2 (IntAct/BioGRID) [PMID 35384245]; WASH6P (IntAct/BioGRID) [PMID 35384245]; WASHC2A (IntAct/BioGRID) [PMID 35384245]; WASHC4 (IntAct/BioGRID) [PMID 35384245]; WASHC5 (IntAct/BioGRID) [PMID 35384245]; WDR13 (BioGRID) [PMID 24034695]; WDR6 (IntAct/BioGRID) [PMID 35384245]; XPO1 (IntAct/BioGRID) [PMID 35384245].
NTRK3 interacts with XPOT (IntAct/BioGRID) [PMID 35384245]; YKT6 (IntAct/BioGRID) [PMID 35384245]; YWHAE (IntAct) [PMID 36931259]; ZC3HAV1 (IntAct/BioGRID) [PMID 35384245]; ZNF146 (IntAct/BioGRID) [PMID 35384245].